Organism: Mus musculus
Source: miEAA, NPInter mature

microRNAs (1):
- mmu-miR-124-3p

microRNA set: mmu circRNA 005186
